# Diseases associated with glycosaminoglycan metabolism

Organism: Homo sapiens
Source: miEAA, miRPathDB Reactome mature

microRNAs (4):
- hsa-miR-124-3p
- hsa-miR-190a-5p
- hsa-miR-635
- hsa-miR-654-3p
